Organism: Homo sapiens
Source: Harmonizome dataset InterPro Predicted Protein Domain Annotations
Set type: protein domain
Association: protein-protein domain associations by sequence similarity to domain signatures
Measurement: association by computational motif search

Genes (22):
EEF2 LONP1 GALK2 GFM1 EFTUD2 TOP2B MRPS9 MLH3 MVD GFM2 MVK EFL1 MRPS5 PMS2 FCSK RPS2 LONP2 PMS1 RPS16 GALK1 MLH1 TOP2A

Gene set: Ribosomal protein S5 domain 2-type fold, subgroup
Link: https://www.ebi.ac.uk/interpro/entry/IPR014721
